Organism: Homo sapiens
Source: TransmiR v3, ChIP-seq

Level 1: binding at a predicted promoter (218):
hsa-let-7f-2, hsa-mir-10392, hsa-mir-10393, hsa-mir-10394, hsa-mir-10396a, hsa-mir-10396b, hsa-mir-10397, hsa-mir-10399, hsa-mir-10523, hsa-mir-107, hsa-mir-11401, hsa-mir-1179, hsa-mir-1183, hsa-mir-1184-1, hsa-mir-1199, hsa-mir-12119, hsa-mir-12122, hsa-mir-12130, hsa-mir-12132, hsa-mir-12133, hsa-mir-12135, hsa-mir-12136, hsa-mir-1225, hsa-mir-1234, hsa-mir-1250,
hsa-mir-1271, hsa-mir-1272, hsa-mir-1288, hsa-mir-129-2, hsa-mir-1301, hsa-mir-1302-10, hsa-mir-1302-2, hsa-mir-1302-3, hsa-mir-1302-5, hsa-mir-1302-9, hsa-mir-130b, hsa-mir-142, hsa-mir-1469, hsa-mir-146b, hsa-mir-1470, hsa-mir-152, hsa-mir-1538, hsa-mir-15a, hsa-mir-16-1, hsa-mir-195, hsa-mir-197, hsa-mir-204, hsa-mir-21, hsa-mir-219a-1, hsa-mir-2355,
hsa-mir-2467, hsa-mir-26a-1, hsa-mir-26a-2, hsa-mir-26b, hsa-mir-28, hsa-mir-301b, hsa-mir-3064, hsa-mir-3124, hsa-mir-3133, hsa-mir-3134, hsa-mir-3145, hsa-mir-3155a, hsa-mir-3159, hsa-mir-3170, hsa-mir-3180-1, hsa-mir-3180-2, hsa-mir-3180-3, hsa-mir-3180-4, hsa-mir-3180-5, hsa-mir-3183, hsa-mir-3184, hsa-mir-3194, hsa-mir-3199-1, hsa-mir-3202-1, hsa-mir-330,
hsa-mir-335, hsa-mir-338, hsa-mir-33b, hsa-mir-34a, hsa-mir-3613, hsa-mir-3622b, hsa-mir-3648-2, hsa-mir-3650, hsa-mir-3661, hsa-mir-3678, hsa-mir-3680-2, hsa-mir-3908, hsa-mir-3913-1, hsa-mir-3913-2, hsa-mir-3921, hsa-mir-3927, hsa-mir-3978, hsa-mir-4256, hsa-mir-4267, hsa-mir-4285, hsa-mir-4317, hsa-mir-4440, hsa-mir-4441, hsa-mir-4442, hsa-mir-4486,
hsa-mir-4488, hsa-mir-4492, hsa-mir-4514, hsa-mir-4520-2, hsa-mir-4522, hsa-mir-455, hsa-mir-4638, hsa-mir-4660, hsa-mir-4667, hsa-mir-4678, hsa-mir-4680, hsa-mir-4712, hsa-mir-4713, hsa-mir-4716, hsa-mir-4726, hsa-mir-4728, hsa-mir-4734, hsa-mir-4750, hsa-mir-4754, hsa-mir-4757, hsa-mir-4793, hsa-mir-4796, hsa-mir-4800, hsa-mir-486-1, hsa-mir-497,
hsa-mir-5002, hsa-mir-5004, hsa-mir-5047, hsa-mir-5088, hsa-mir-5093, hsa-mir-5188, hsa-mir-5191, hsa-mir-5194, hsa-mir-548aq, hsa-mir-548b, hsa-mir-548c, hsa-mir-548e, hsa-mir-548f-3, hsa-mir-548n, hsa-mir-548v, hsa-mir-561, hsa-mir-563, hsa-mir-568, hsa-mir-5688, hsa-mir-5690, hsa-mir-5692c-2, hsa-mir-5696, hsa-mir-5699, hsa-mir-5704, hsa-mir-5708,
hsa-mir-5787, hsa-mir-582, hsa-mir-600, hsa-mir-604, hsa-mir-607, hsa-mir-6073, hsa-mir-6077, hsa-mir-6080, hsa-mir-6083, hsa-mir-6089-1, hsa-mir-613, hsa-mir-6131, hsa-mir-617, hsa-mir-618, hsa-mir-634, hsa-mir-639, hsa-mir-642a, hsa-mir-6505, hsa-mir-651, hsa-mir-6511a-2, hsa-mir-652, hsa-mir-6529, hsa-mir-657, hsa-mir-658, hsa-mir-670,
hsa-mir-6724-2, hsa-mir-6724-3, hsa-mir-6736, hsa-mir-6737, hsa-mir-6738, hsa-mir-6740, hsa-mir-6745, hsa-mir-6753, hsa-mir-6754, hsa-mir-6770-2, hsa-mir-6772, hsa-mir-6773, hsa-mir-6775, hsa-mir-6777, hsa-mir-6784, hsa-mir-6787, hsa-mir-6788, hsa-mir-6791, hsa-mir-6796, hsa-mir-6798, hsa-mir-6842, hsa-mir-6859-2, hsa-mir-6871, hsa-mir-6872, hsa-mir-6880,
hsa-mir-6892, hsa-mir-7-2, hsa-mir-7-3, hsa-mir-7161, hsa-mir-760, hsa-mir-7705, hsa-mir-7845, hsa-mir-8057, hsa-mir-8075, hsa-mir-8076, hsa-mir-8089, hsa-mir-9-3, hsa-mir-938, hsa-mir-9718, hsa-mir-98, hsa-mir-9898, hsa-mir-9903, hsa-mir-9986

Level 2: binding at a promoter supported by high-throughput data (467):
hsa-mir-194-2 hsa-mir-6776 hsa-mir-3677 hsa-mir-92b hsa-mir-3929 hsa-mir-3679 hsa-mir-6516 hsa-mir-8055 hsa-mir-5010 hsa-mir-6512 hsa-mir-6780a hsa-mir-1253 hsa-mir-1256 hsa-mir-320e hsa-mir-425 hsa-mir-1244-1 hsa-mir-7704 hsa-mir-581 hsa-mir-626 hsa-mir-4422 hsa-mir-6889 hsa-mir-24-1 hsa-mir-6866 hsa-mir-6856 hsa-mir-8066
hsa-mir-23b hsa-mir-6070 hsa-mir-921 hsa-mir-550a-3 hsa-mir-3160-1 hsa-mir-6849 hsa-mir-6741 hsa-mir-939 hsa-mir-3137 hsa-mir-635 hsa-mir-1248 hsa-mir-5091 hsa-mir-6852 hsa-mir-6726 hsa-mir-4519 hsa-mir-3658 hsa-mir-4744 hsa-mir-6743 hsa-mir-548a-3 hsa-mir-3158-1 hsa-let-7e hsa-mir-99b hsa-mir-301a hsa-mir-3115 hsa-mir-4677
hsa-mir-3657 hsa-mir-6868 hsa-mir-6859-3 hsa-mir-1276 hsa-mir-4663 hsa-mir-4766 hsa-mir-6891 hsa-mir-22 hsa-mir-3916 hsa-mir-1281 hsa-mir-1268b hsa-mir-3179-1 hsa-mir-3193 hsa-mir-3684 hsa-mir-1226 hsa-mir-6511a-1 hsa-mir-6831 hsa-mir-6874 hsa-mir-30e hsa-mir-548d-1 hsa-mir-1825 hsa-mir-6501 hsa-mir-591 hsa-mir-6855 hsa-mir-3654
hsa-let-7g hsa-mir-5006 hsa-mir-6888 hsa-mir-423 hsa-mir-623 hsa-mir-1302-11 hsa-mir-4687 hsa-mir-3173 hsa-mir-6727 hsa-mir-4467 hsa-mir-1296 hsa-mir-3936 hsa-mir-3655 hsa-mir-922 hsa-mir-532 hsa-mir-640 hsa-mir-378g hsa-mir-103a-1 hsa-mir-3128 hsa-mir-6810 hsa-mir-941-4 hsa-mir-3122 hsa-mir-2909 hsa-mir-7110 hsa-mir-3165
hsa-mir-3146 hsa-mir-4779 hsa-mir-6733 hsa-mir-3662 hsa-mir-3132 hsa-mir-4444-1 hsa-mir-4295 hsa-mir-548l hsa-mir-6783 hsa-mir-1914 hsa-mir-3163 hsa-mir-33a hsa-mir-6758 hsa-mir-1293 hsa-mir-4424 hsa-mir-7851 hsa-mir-4438 hsa-mir-6861 hsa-mir-4775 hsa-mir-6890 hsa-mir-6824 hsa-mir-593 hsa-mir-6837 hsa-mir-4795 hsa-mir-1224
hsa-mir-3611 hsa-mir-3177 hsa-mir-146a hsa-mir-887 hsa-mir-644a hsa-mir-4453 hsa-mir-4782 hsa-mir-4797 hsa-mir-1277 hsa-mir-1233-2 hsa-mir-628 hsa-mir-500b hsa-mir-3116-1 hsa-mir-6812 hsa-mir-188 hsa-mir-3126 hsa-mir-647 hsa-mir-3652 hsa-mir-6778 hsa-mir-6862-1 hsa-mir-3192 hsa-mir-4644 hsa-mir-659 hsa-mir-1254-1 hsa-mir-611
hsa-mir-1273c hsa-mir-1302-4 hsa-mir-1255a hsa-mir-6125 hsa-mir-6830 hsa-mir-942 hsa-mir-6848 hsa-mir-1294 hsa-mir-5584 hsa-mir-6857 hsa-mir-643 hsa-mir-5682 hsa-mir-6803 hsa-mir-4658 hsa-mir-6864 hsa-mir-2278 hsa-mir-941-1 hsa-mir-3614 hsa-mir-762 hsa-mir-4653 hsa-mir-6805 hsa-mir-2110 hsa-mir-3651 hsa-mir-941-3 hsa-mir-4804
hsa-mir-4646 hsa-mir-6836 hsa-mir-4511 hsa-mir-30b hsa-mir-1231 hsa-mir-554 hsa-mir-589 hsa-mir-6755 hsa-mir-4701 hsa-mir-597 hsa-mir-1287 hsa-mir-3909 hsa-mir-6761 hsa-mir-548bb hsa-mir-627 hsa-mir-4315-2 hsa-mir-559 hsa-mir-3692 hsa-mir-636 hsa-mir-27b hsa-mir-6081 hsa-mir-578 hsa-mir-5000 hsa-mir-4474 hsa-mir-1236
hsa-mir-3136 hsa-mir-664a hsa-mir-4642 hsa-mir-3179-4 hsa-mir-4755 hsa-mir-502 hsa-mir-151a hsa-mir-3199-2 hsa-mir-6509 hsa-mir-3197 hsa-mir-6734 hsa-mir-1178 hsa-mir-6835 hsa-mir-6506 hsa-mir-632 hsa-mir-2277 hsa-mir-941-5 hsa-mir-1233-1 hsa-mir-6844 hsa-mir-3127 hsa-mir-4308 hsa-mir-4659a hsa-mir-4655 hsa-mir-6759 hsa-mir-941-2
hsa-mir-4707 hsa-mir-3680-1 hsa-mir-6802 hsa-mir-4647 hsa-mir-6839 hsa-mir-609 hsa-mir-4699 hsa-mir-6790 hsa-mir-5001 hsa-mir-1322 hsa-mir-1278 hsa-mir-4665 hsa-mir-7106 hsa-mir-6739 hsa-mir-580 hsa-mir-6869 hsa-mir-8086 hsa-mir-3653 hsa-mir-4512 hsa-mir-4786 hsa-mir-6728 hsa-mir-761 hsa-mir-5090 hsa-mir-551b hsa-mir-6800
hsa-mir-7703 hsa-mir-548aw hsa-mir-6785 hsa-mir-4434 hsa-mir-95 hsa-mir-1285-1 hsa-mir-6779 hsa-mir-6832 hsa-mir-625 hsa-mir-1181 hsa-mir-3691 hsa-mir-6717 hsa-mir-3121 hsa-mir-630 hsa-mir-499a hsa-mir-32 hsa-mir-191 hsa-mir-362 hsa-mir-4742 hsa-mir-558 hsa-mir-6770-3 hsa-mir-548k hsa-mir-1292 hsa-mir-1343 hsa-mir-5581
hsa-mir-3144 hsa-mir-4449 hsa-mir-548ac hsa-mir-1539 hsa-mir-4765 hsa-mir-128-1 hsa-mir-544b hsa-mir-6817 hsa-mir-567 hsa-mir-6786 hsa-mir-4771-2 hsa-mir-6767 hsa-mir-6079 hsa-mir-125a hsa-mir-4741 hsa-mir-6508 hsa-mir-93 hsa-mir-660 hsa-mir-6859-1 hsa-mir-4473 hsa-mir-940 hsa-mir-1255b-2 hsa-mir-6847 hsa-mir-1273d hsa-mir-6865
hsa-mir-4469 hsa-mir-6850 hsa-mir-147b hsa-mir-4727 hsa-mir-6851 hsa-mir-4690 hsa-mir-6749 hsa-mir-1304 hsa-let-7i hsa-mir-3181 hsa-mir-588 hsa-mir-4470 hsa-mir-4458 hsa-mir-6750 hsa-mir-6752 hsa-mir-4720 hsa-mir-2116 hsa-mir-3939 hsa-mir-564 hsa-mir-4515 hsa-mir-3656 hsa-mir-5687 hsa-mir-5582 hsa-mir-562 hsa-mir-7111
hsa-mir-30c-1 hsa-mir-340 hsa-mir-7109 hsa-mir-4731 hsa-mir-548h-3 hsa-mir-4503 hsa-mir-5094 hsa-mir-6806 hsa-mir-6511b-1 hsa-mir-192 hsa-mir-4745 hsa-mir-6870 hsa-mir-6840 hsa-mir-1227 hsa-mir-25 hsa-mir-4633 hsa-mir-1307 hsa-mir-6862-2 hsa-mir-7976 hsa-mir-4730 hsa-mir-500a hsa-mir-5588 hsa-mir-187 hsa-mir-484 hsa-mir-6816
hsa-mir-30d hsa-mir-3912 hsa-mir-6762 hsa-mir-4785 hsa-mir-6826 hsa-mir-6827 hsa-mir-579 hsa-mir-4784 hsa-mir-4668 hsa-mir-6797 hsa-mir-6818 hsa-mir-641 hsa-mir-3142 hsa-mir-6513 hsa-mir-375 hsa-mir-943 hsa-mir-1266 hsa-mir-4639 hsa-mir-4723 hsa-mir-6751 hsa-mir-320a hsa-mir-106b hsa-mir-4756 hsa-mir-1229 hsa-mir-6748
hsa-mir-3139 hsa-mir-7-1 hsa-mir-6854 hsa-mir-3140 hsa-mir-3609 hsa-mir-3942 hsa-mir-5706 hsa-mir-6877 hsa-mir-4534 hsa-mir-555 hsa-mir-553 hsa-mir-4751 hsa-mir-6514 hsa-mir-4504 hsa-mir-6825 hsa-mir-6515 hsa-mir-8077 hsa-mir-4749 hsa-mir-550a-2 hsa-mir-6879 hsa-mir-1180 hsa-mir-4448 hsa-mir-6735 hsa-mir-501 hsa-mir-4774
hsa-mir-548ar hsa-mir-6804 hsa-mir-3157 hsa-mir-648 hsa-mir-6843 hsa-mir-101-2 hsa-mir-4459 hsa-mir-4657 hsa-mir-550a-1 hsa-mir-4781 hsa-mir-3130-2 hsa-mir-491 hsa-mir-4721 hsa-mir-6853 hsa-mir-1303 hsa-mir-1291 hsa-mir-6780b hsa-mir-6829 hsa-mir-1908 hsa-mir-6789 hsa-mir-671 hsa-mir-877 hsa-mir-5009 hsa-mir-6884 hsa-mir-4738
hsa-mir-378j hsa-mir-103a-2 hsa-mir-548at hsa-mir-6801 hsa-mir-6781 hsa-mir-6769b hsa-mir-454 hsa-mir-320b-2 hsa-mir-4523 hsa-mir-4685 hsa-mir-3150a hsa-mir-3605 hsa-mir-4706 hsa-mir-1289-1 hsa-mir-6885 hsa-mir-4315-1 hsa-mir-3607 hsa-mir-4506 hsa-mir-4777 hsa-mir-6729 hsa-mir-4729 hsa-mir-4709 hsa-mir-4498 hsa-mir-6820 hsa-mir-624
hsa-mir-6770-1 hsa-mir-3646 hsa-mir-6511b-2 hsa-mir-548o-2 hsa-mir-6809 hsa-mir-5089 hsa-mir-4263 hsa-mir-5585 hsa-mir-4651 hsa-mir-933 hsa-mir-586 hsa-mir-6878 hsa-mir-324 hsa-mir-5697 hsa-mir-548u hsa-mir-3153 hsa-mir-6766

Transcription factor: ZFP91 (ZFP91 zinc finger protein, atypical E3 ubiquitin ligase)
